GO term: negative regulation of cardiac muscle tissue development
Species: Canis lupus familiaris
Database: Gene Ontology annotations
Description: Any process that stops, prevents, or reduces the frequency, rate or extent of cardiac muscle tissue development.
Identifier: GO:0055026
Synonyms: down regulation of cardiac muscle development; down-regulation of cardiac muscle development; downregulation of cardiac muscle development; negative regulation of heart muscle development
Parent terms: is a negative regulation of striated muscle tissue development; is a regulation of cardiac muscle tissue development
Regulates: negatively regulates cardiac muscle tissue development
Aspect: biological process
Evidence codes: IEA electronic annotation

Genes annotated directly (1):
- FGF3 (fibroblast growth factor 3): involved in, IEA
